Organism: Candida tropicalis MYA-3404
Source: Gene Ontology annotations
Aspect: cellular component
Evidence codes: IEA electronic annotation

Genes annotated directly (2):
- CLC1 (Clc1p): part of, IEA
- CHC1 (clathrin heavy chain): part of, IEA

GO term: clathrin coat of trans-Golgi network vesicle
A clathrin coat found on a vesicle of the trans-Golgi network.
Identifier: GO:0030130
Synonyms: clathrin coat of TGN vesicle
Parent terms: is a clathrin vesicle coat; part of Golgi apparatus; part of trans-Golgi network transport vesicle membrane
